alternative oxidase activity
Candida albicans SC5314, Gene Ontology annotations

Catalysis of the oxidation of ubiquinol by diverting electrons from the standard electron transfer chain, transferring them from ubiquinol to oxygen and generating water as the product.

Identifier: GO:0009916
Parent terms: is a oxidoreductase activity, acting on diphenols and related substances as donors, oxygen as acceptor
Aspect: molecular function
Evidence codes: IBA biological aspect of ancestor; IEA electronic annotation; IMP mutant phenotype; ISA sequence alignment; ISS sequence or structural similarity

Genes annotated directly (2):
- AOX1 (Aox1p): enables, IMP PMID:10383980; IMP PMID:11368790; IEA; ISA PMID:10383980; 2 more
- AOX2 (Aox2p): enables, IMP PMID:11368790; IEA; ISS PMID:10383980; IBA
